Gene set: BL1685 (BUB3)
Species: Homo sapiens
Database: Harmonizome dataset NURSA Protein Complexes
Set type: protein complex
Association: protein-protein complex associations by identification of protein in complex recovered using IP-MS
Measurement: protein complex by immuno-precipitation followed by mass spectrometry

Genes (221):
AARS1 ACTB ACTC1 ACTG1 ACTG2 ACTN4 ALDOA ANLN ANXA1 ANXA2 ARHGAP11A ARHGAP5 ARHGEF2 BLTP3A BRIX1 BUB3 C10orf120 C4B C8A CCT2 CCT4 CCT8 CHD4 CKAP5 CKM
CLASP1 CNOT1 CUL2 DCD DDX17 DDX21 DDX5 DDX52 DDX54 DHX15 DHX9 DIAPH3 DKC1 DMAP1 DNAH5 DSP EEF1A1 EEF1A2 EEF1D EFTUD2 EIF2S1 ELAVL1 ENO1 EXOSC10 EXOSC6
EXOSC7 FASN FBL FHL3 FLYWCH2 FTH1 FUBP1 FXN GAPDH GATAD2A GATAD2B H1-1 H1-10 H1-3 HDAC1 HDAC5 HMG20B HNRNPA1 HNRNPA2B1 HNRNPAB HNRNPC HNRNPD HNRNPH2 HNRNPK HNRNPM
HNRNPU HSP90AA1 HSP90AB1 HSP90B1 HSPA1B HSPA1L HSPA2 HSPA4 HSPA5 HSPA6 HSPA8 HSPA9 HSPB1 HSPD1 IARS1 ILF3 INTS6 KDM1A KIAA0513 KIF23 KPNB1 LDHA LDHB LMNA MAGED2
MAP4 MATR3 MCTP2 MIDEAS MKI67 MTA1 MTA2 MTA3 MYBBP1A MYH9 MYL12B NAT10 NDRG1 NES NOLC1 NOP56 NPM1 NUCLEOLIN NUMA1 PARP1 PBRM1 PCBP1 PCBP2 PDE9A PDIA3
PDIA4 PEX5 PGAM5 PGK1 PHGDH PKM PNO1 PPP1CB PPP1CC PRDX1 PRDX2 PRDX3 PRPF4 PRPF6 PTBP1 PUF60 RAB33B RACGAP1 RASAL2 RBBP4 RBBP7 RBM14 RBM15 RBM39 RBMXL1
RFC1 RFC2 RFC3 RFC4 RFC5 RIF1 RPL10A RPL12 RPL13 RPL14 RPL15 RPL18 RPL19 RPL29 RPL3 RPL6 RPL7 RPL7A RPL8 RPLP0 RPS15A RPS3 RPS4X RPS4Y1 RPS6
RPS8 RUVBL1 SART1 SCYL1 SEPTIN7 SEPTIN9 SF3B1 SF3B3 SFPQ SMARCA4 SMARCA5 SNRNP200 SNRNP40 SPACA7 SSX4 STIP1 TAF10 TAF6 TARDBP TBC1D2B TBL3 TCERG1 TCOF1 TGIF1 TKT
TLE3 TOP1 TOP2A TOP2B TPI1 TRIP13 TTN TUBA1C TUBA3E TUBB TUBB2A TUBB4B TUBB6 VIM WTAP XRCC6 YWHAB YWHAE YWHAG YWHAQ YWHAZ
